Organism: Drosophila melanogaster
Source: Gene Ontology annotations
Aspect: cellular component
Evidence codes: IEA electronic annotation

Genes annotated directly: located in, IEA (5):
- CG4293 (uncharacterized protein)
- Lamp1 (Lamp1)
- CG5969 (uncharacterized protein)
- CG7011 (uncharacterized protein)
- ergic53 (ergic53)

GO term: endoplasmic reticulum-Golgi intermediate compartment membrane
The lipid bilayer surrounding any of the compartments of the endoplasmic reticulum (ER)-Golgi intermediate compartment system.
Identifier: GO:0033116
Synonyms: ER-Golgi intermediate compartment membrane
Parent terms: is a bounding membrane of organelle; part of endoplasmic reticulum-Golgi intermediate compartment
